KCTD2 (Homo sapiens): relations recorded in curated interaction databases

KCTD2 interacts with ARRDC1 (IntAct/BioGRID) [PMID 26186194, 28514442, 33961781]; CNRIP1 (IntAct/BioGRID) [PMID 28514442]; CUL3 (IntAct/BioGRID) [PMID 21145461, 28060381, 28514442, 30190310, 34342229, 34878901 and 1 more]; CYLD (BioGRID) [PMID 27591049]; DDRGK1 (BioGRID) [PMID 32807901]; DDX24 (BioGRID) [PMID 35864588]; DLG3 (IntAct/BioGRID) [PMID 26496610]; ESR1 (BioGRID) [PMID 33731348]; FBP1 (BioGRID) [PMID 32041737]; FBXW7 (BioGRID) [PMID 36159747]; FZR1 (BioGRID) [PMID 33306668]; GJA1 (BioGRID) [PMID 35391932]; GLRA2 (IntAct/BioGRID) [PMID 28514442]; GLRA3 (IntAct/BioGRID) [PMID 28514442, 33961781]; GNB1 (BioGRID) [PMID 34342229]; GNB2 (BioGRID) [PMID 34342229]; GNB4 (BioGRID) [PMID 34342229]; GNG12 (BioGRID) [PMID 34342229]; GNG2 (BioGRID) [PMID 33961781]; GNG7 (BioGRID) [PMID 34342229]; GNG8 (BioGRID) [PMID 33961781]; GTPBP4 (BioGRID) [PMID 24778252]; HUWE1 (IntAct/BioGRID) [PMID 26496610]; KCND2 (IntAct/BioGRID) [PMID 28514442, 33961781]; KCTD17 (IntAct/BioGRID) [PMID 26186194, 28514442, 33961781, 34342229].
KCTD2 interacts with KCTD5 (BioGRID) [PMID 34342229]; KLHL12 (IntAct) [PMID 30190310]; MIS12 (IntAct/BioGRID) [PMID 26496610]; MYC (BioGRID) [PMID 28060381]; NFX1 (BioGRID) [PMID 31059266]; NHERF1 (BioGRID) [PMID 33961781]; NHERF2 (BioGRID) [PMID 33961781]; NPM1 (BioGRID) [PMID 23402259]; PAGE4 (BioGRID) [PMID 32698014]; PDZK1 (BioGRID) [PMID 28514442, 33961781]; PDZK1P1 (IntAct) [PMID 28514442]; POLK (BioGRID) [PMID 33961781]; PRKCZ (BioGRID) [PMID 29491746]; RARA (BioGRID) [PMID 23402259]; REPIN1 (IntAct/BioGRID) [PMID 28514442, 33961781]; RGS3 (IntAct/BioGRID) [PMID 28514442, 33961781]; SMC1A (IntAct/BioGRID) [PMID 26496610]; SNX27 (BioGRID) [PMID 34315543]; STAT3 (IntAct) [PMID 34591642]; TDRD3 (BioGRID) [PMID 24778252]; TFAP4 (IntAct/BioGRID) [PMID 28514442]; TMEM255A (IntAct/BioGRID) [PMID 26186194, 28514442, 33961781]; TMEM45A (BioGRID) [PMID 33961781]; TNFSF14 (BioGRID) [PMID 33961781]; TNIP2 (BioGRID) [PMID 27609421].
KCTD2 interacts with TRIM6 (BioGRID) [PMID 31992359]; UBE2M (BioGRID) [PMID 28581483]; UFL1 (BioGRID) [PMID 32807901]; VRK3 (BioGRID) [PMID 28927264]; ZNF331 (IntAct/BioGRID) [PMID 28514442]; ZRANB1 (BioGRID) [PMID 35944360].